# ubiquitin-dependent endocytosis

Organism: Danio rerio
Source: Gene Ontology annotations
Aspect: biological process
Evidence codes: IBA biological aspect of ancestor; IPI physical interaction

Endocytosis of a protein that requires the substrate to be modified by ubiquitination. Several plasma membrane proteins, including cell surface permeases and some receptors, are targeted for internalization by endocytosis, and are thereafter delivered to the vacuole or lysosome, where they are degraded.

Genes annotated directly (2):
- mib1 (MIB E3 ubiquitin protein ligase 1): acts upstream of or within, IPI with dld PMID:26020642
- neurl1b (neuralized E3 ubiquitin protein ligase 1B): involved in, IBA

Identifier: GO:0070086
Synonyms: ubiquitin-mediated endocytosis
Parent terms: is a endocytosis; is a protein transport; is a protein localization to organelle; is a establishment of protein localization to organelle
